# Lichen planus oral

Organism: Homo sapiens
Source: miEAA, MNDR precursor

microRNAs (418):
hsa-mir-1245a, hsa-mir-1827, hsa-mir-216a, hsa-mir-520c, hsa-mir-342, hsa-mir-190b, hsa-mir-668, hsa-mir-214, hsa-mir-484, hsa-mir-145, hsa-mir-15a, hsa-mir-193b, hsa-mir-564, hsa-mir-376b, hsa-mir-510, hsa-mir-181d, hsa-mir-1915, hsa-mir-517a, hsa-mir-324, hsa-mir-200c, hsa-mir-196b, hsa-mir-675, hsa-mir-652, hsa-mir-373, hsa-mir-1286,
hsa-mir-629, hsa-mir-411, hsa-mir-523, hsa-mir-149, hsa-mir-30a, hsa-mir-29a, hsa-mir-527, hsa-mir-758, hsa-mir-376c, hsa-mir-33a, hsa-mir-450b, hsa-mir-718, hsa-mir-451a, hsa-mir-378g, hsa-mir-767, hsa-mir-19a, hsa-mir-98, hsa-mir-633, hsa-mir-1299, hsa-mir-551a, hsa-mir-635, hsa-mir-922, hsa-mir-3196, hsa-mir-874, hsa-mir-642b,
hsa-mir-335, hsa-mir-10b, hsa-mir-935, hsa-mir-638, hsa-mir-34c, hsa-mir-552, hsa-mir-193a, hsa-mir-572, hsa-mir-518b, hsa-mir-134, hsa-mir-141, hsa-mir-205, hsa-mir-135b, hsa-mir-1202, hsa-mir-378a, hsa-mir-493, hsa-mir-18a, hsa-mir-3148, hsa-mir-605, hsa-mir-525, hsa-mir-424, hsa-mir-600, hsa-mir-616, hsa-mir-18b, hsa-mir-378b,
hsa-mir-92b, hsa-mir-29c, hsa-mir-127, hsa-mir-184, hsa-mir-1303, hsa-mir-211, hsa-mir-873, hsa-mir-575, hsa-mir-487a, hsa-mir-1273c, hsa-mir-1224, hsa-mir-200a, hsa-mir-302c, hsa-mir-507, hsa-mir-495, hsa-mir-1271, hsa-mir-513b, hsa-mir-93, hsa-mir-192, hsa-mir-938, hsa-mir-181a-2, hsa-mir-654, hsa-mir-221, hsa-mir-378f, hsa-mir-663a,
hsa-mir-379, hsa-mir-323a, hsa-mir-659, hsa-mir-106b, hsa-mir-1275, hsa-mir-942, hsa-mir-544b, hsa-mir-365b, hsa-mir-545, hsa-mir-296, hsa-mir-625, hsa-mir-642a, hsa-mir-542, hsa-mir-151b, hsa-mir-320a, hsa-mir-328, hsa-mir-297, hsa-mir-647, hsa-mir-96, hsa-mir-425, hsa-mir-584, hsa-mir-760, hsa-mir-183, hsa-mir-30b, hsa-mir-449b,
hsa-mir-622, hsa-mir-300, hsa-mir-188, hsa-mir-500a, hsa-mir-1247, hsa-mir-378e, hsa-mir-371a, hsa-mir-302f, hsa-mir-106a, hsa-mir-30e, hsa-mir-143, hsa-mir-25, hsa-mir-646, hsa-mir-520d, hsa-mir-302b, hsa-mir-381, hsa-mir-1207, hsa-mir-125b-2, hsa-mir-2861, hsa-mir-301a, hsa-mir-22, hsa-mir-662, hsa-mir-615, hsa-mir-1471, hsa-mir-339,
hsa-mir-99a, hsa-mir-490, hsa-mir-617, hsa-mir-107, hsa-mir-511, hsa-mir-432, hsa-let-7c, hsa-mir-155, hsa-mir-30d, hsa-mir-182, hsa-mir-1227, hsa-mir-190a, hsa-mir-195, hsa-mir-147a, hsa-mir-603, hsa-mir-20a, hsa-mir-130b, hsa-mir-216b, hsa-mir-299, hsa-mir-624, hsa-mir-301b, hsa-mir-589, hsa-mir-34a, hsa-mir-532, hsa-mir-338,
hsa-mir-1231, hsa-mir-520h, hsa-mir-630, hsa-mir-147b, hsa-mir-519c, hsa-mir-1183, hsa-mir-378i, hsa-mir-599, hsa-mir-224, hsa-mir-612, hsa-mir-203a, hsa-mir-488, hsa-mir-590, hsa-mir-1266, hsa-mir-1323, hsa-mir-198, hsa-mir-421, hsa-mir-99b, hsa-mir-663b, hsa-mir-140, hsa-mir-330, hsa-mir-503, hsa-mir-369, hsa-mir-1909, hsa-mir-362,
hsa-mir-365a, hsa-mir-204, hsa-mir-583, hsa-mir-325, hsa-mir-382, hsa-mir-31, hsa-mir-614, hsa-mir-431, hsa-mir-142, hsa-mir-513c, hsa-mir-370, hsa-mir-1293, hsa-mir-1245b, hsa-mir-130a, hsa-mir-144, hsa-mir-520f, hsa-mir-2110, hsa-mir-1301, hsa-let-7e, hsa-mir-1180, hsa-mir-199b, hsa-mir-3151, hsa-mir-520e, hsa-mir-671, hsa-mir-637,
hsa-mir-378c, hsa-mir-491, hsa-mir-423, hsa-mir-1234, hsa-mir-185, hsa-mir-524, hsa-mir-422a, hsa-mir-455, hsa-mir-557, hsa-mir-217, hsa-mir-1228, hsa-let-7i, hsa-mir-148b, hsa-mir-212, hsa-mir-23b, hsa-mir-448, hsa-mir-574, hsa-mir-298, hsa-mir-627, hsa-mir-302a, hsa-mir-302e, hsa-mir-591, hsa-mir-1297, hsa-mir-3940, hsa-mir-1296,
hsa-mir-429, hsa-mir-208b, hsa-mir-21, hsa-mir-658, hsa-mir-611, hsa-mir-502, hsa-mir-210, hsa-mir-508, hsa-let-7b, hsa-mir-32, hsa-mir-628, hsa-mir-152, hsa-mir-146a, hsa-mir-449a, hsa-mir-1287, hsa-mir-122, hsa-mir-885, hsa-mir-186, hsa-mir-519d, hsa-mir-452, hsa-mir-1305, hsa-mir-498, hsa-mir-567, hsa-mir-367, hsa-let-7d,
hsa-mir-619, hsa-mir-492, hsa-mir-570, hsa-mir-1179, hsa-let-7g, hsa-mir-621, hsa-mir-497, hsa-mir-520b, hsa-mir-1229, hsa-mir-23a, hsa-mir-208a, hsa-mir-596, hsa-mir-1258, hsa-mir-1322, hsa-mir-197, hsa-mir-26b, hsa-mir-374a, hsa-mir-1249, hsa-mir-345, hsa-mir-506, hsa-mir-650, hsa-mir-526b, hsa-mir-592, hsa-mir-518c, hsa-mir-449c,
hsa-mir-372, hsa-mir-660, hsa-mir-487b, hsa-mir-346, hsa-mir-10a, hsa-mir-548b, hsa-mir-126, hsa-mir-582, hsa-mir-206, hsa-mir-17, hsa-mir-569, hsa-mir-483, hsa-mir-200b, hsa-mir-340, hsa-mir-518e, hsa-mir-539, hsa-mir-520g, hsa-mir-15b, hsa-mir-944, hsa-mir-125b-1, hsa-mir-657, hsa-mir-499b, hsa-mir-1469, hsa-mir-361, hsa-mir-648,
hsa-mir-139, hsa-mir-146b, hsa-mir-151a, hsa-mir-20b, hsa-mir-598, hsa-mir-34b, hsa-mir-1181, hsa-mir-320e, hsa-mir-517c, hsa-mir-377, hsa-mir-577, hsa-mir-215, hsa-mir-501, hsa-mir-187, hsa-mir-409, hsa-mir-610, hsa-mir-1236, hsa-mir-451b, hsa-mir-485, hsa-mir-519e, hsa-mir-150, hsa-mir-125a, hsa-mir-133b, hsa-mir-636, hsa-mir-601,
hsa-mir-27a, hsa-mir-3186, hsa-mir-410, hsa-mir-1260a, hsa-mir-489, hsa-mir-769, hsa-mir-454, hsa-mir-95, hsa-mir-632, hsa-mir-504, hsa-mir-602, hsa-mir-561, hsa-mir-202, hsa-mir-337, hsa-mir-933, hsa-mir-595, hsa-mir-593, hsa-mir-384, hsa-mir-494, hsa-mir-223, hsa-mir-148a, hsa-mir-137, hsa-mir-641, hsa-mir-544a, hsa-mir-363,
hsa-mir-499a, hsa-mir-433, hsa-mir-181c, hsa-mir-1256, hsa-mir-608, hsa-mir-518f, hsa-mir-27b, hsa-mir-708, hsa-mir-191, hsa-mir-3163, hsa-mir-222, hsa-mir-4257, hsa-mir-33b, hsa-mir-571, hsa-mir-766, hsa-mir-374b, hsa-mir-765, hsa-mir-744, hsa-mir-655, hsa-mir-711, hsa-mir-640, hsa-mir-100, hsa-mir-522, hsa-mir-154, hsa-mir-383,
hsa-mir-519b, hsa-mir-378h, hsa-mir-500b, hsa-mir-323b, hsa-mir-302d, hsa-mir-520a, hsa-mir-136, hsa-mir-505, hsa-mir-326, hsa-mir-661, hsa-mir-1290, hsa-mir-548c, hsa-mir-4306, hsa-mir-28, hsa-mir-331, hsa-mir-2355, hsa-mir-1246, hsa-mir-132
